smarcc1
Homo sapiens, Harmonizome dataset GeneRIF Biological Term Annotations

SWI/SNF related, matrix associated, actin dependent regulator of chromatin, subfamily c, member 1. The protein encoded by this gene is a member of the SWI/SNF family of proteins, whose members display helicase and ATPase activities and which are thought to regulate transcription of certain genes by altering the chromatin structure around those genes. The encoded protein is part of the large ATP-dependent chromatin remodeling complex SNF/SWI and contains a predicted leucine zipper motif typical of many transcription factors. [provided by RefSeq, Jul 2008] (NCBI Entrez Gene Database, 6599)

Set type: biological term
Association: gene-biological term associations from literature-supported statements describing functions of genes
Measurement: association by literature curation

Genes (2):
- MIR320C1 (microRNA 320c-1)
- SMARCC1 (SWI/SNF related BAF chromatin remodeling complex subunit C1)
